mismatch repair
Homo sapiens, Harmonizome dataset GO Biological Process Annotations 2025

A system for the correction of errors in which an incorrect base, which cannot form hydrogen bonds with the corresponding base in the parent strand, is incorporated into the daughter strand. The mismatch repair system promotes genomic fidelity by repairing base-base mismatches, insertion-deletion loops and heterologies generated during DNA replication and recombination. (Gene Ontology, GO_0006298)

Link: http://amigo.geneontology.org/amigo/term/GO:0006298
Set type: biological process
Association: gene-biological process associations from curated gene annotations
Measurement: association by literature curation

Genes (25):
ABL1 EXO1 LRIG1 MCM8 MCM9 MLH1 MLH3 MSH2 MSH3 MSH6 MUTYH PCNA PMS1 PMS2 POLD3 POLR1A POLR1B RNASEH2A RNASEH2B RNASEH2C RPA3 SETD2 TP73 TREX1 XPC
